# 18180321-SuppTable1

Organism: Homo sapiens
Source: Harmonizome dataset GeneSigDB Published Gene Signatures
Set type: PubMedID
Association: gene-PubMedID associations by PubMedID of publication reporting gene signature
Measurement: association by data aggregation

Genes (64):
GAD1, TUBB, IMPA1, SOD2, EIF4E, DNAJA1, SDC1, CD47, PCK1, RIPK3, CD3D, RPS26, MAPK1, PTK2B, DNASE1L3, EVL, MIA, UBD, EIF2AK3, ARG1, STMN1, PNRC1, OMG, FUT4, CD5,
ALDOA, LAPTM5, SERPINA12, TSPOAP1, GPM6B, ETS1, LGALS7, PCLAF, SLPI, SLC7A1, DGKA, GP2, LBP, GAS6, ACTN3, STK17B, RTN3, RPS6KB2, JPT1, PRPS1, CLDN7, HNRNPD, IL11, RUNX1, ADCY7,
BTG2, PTPRC, SLC22A3, LCK, DDX24, IGFBP2, VCAM1, NPY, CORO1A, CD6, RASSF5, CTSE, CTCF, IL16

Study: PMID:18180321
Link: http://genesigdb.org/genesigdb/signaturedetail.jsp?signatureId=18180321-SuppTable1
